# ABDOMINAL AORTIC ANEURYSM

Organism: Homo sapiens
Source: Enrichr library GWAS Catalog 2025
Set type: genes mapped to variants associated with a trait
Resource: https://www.ebi.ac.uk/gwas

Genes (30):
ABHD16B ADAMTS8 APOA5 APOE CDKN1A CDKN2A CELSR2 CHRNA3 CRISPLD2 CTAGE1 DAB2IP ERG FERMT1 GDF7 IL6R LDAH LDLR LIPA LPA LRP1 MEPE MMP9 PCIF1 PCSK9 PSRC1
SMYD2 SORT1 TRIB1 ZNF335 ZPR1
